# GO0071339 mll1 complex

Organism: Homo sapiens
Source: miEAA, miRWalk GO mature

microRNAs (53):
- hsa-let-7b-5p
- hsa-let-7d-5p
- hsa-miR-1-3p
- hsa-miR-106b-5p
- hsa-miR-122-5p
- hsa-miR-1227-3p
- hsa-miR-1229-3p
- hsa-miR-124-3p
- hsa-miR-128-3p
- hsa-miR-1296-5p
- hsa-miR-130b-3p
- hsa-miR-137-3p
- hsa-miR-148a-3p
- hsa-miR-149-5p
- hsa-miR-151a-5p
- hsa-miR-155-5p
- hsa-miR-16-5p
- hsa-miR-17-5p
- hsa-miR-183-5p
- hsa-miR-186-5p
- hsa-miR-18a-3p
- hsa-miR-18a-5p
- hsa-miR-193a-3p
- hsa-miR-193b-3p
- hsa-miR-197-3p
- hsa-miR-19b-3p
- hsa-miR-21-5p
- hsa-miR-22-3p
- hsa-miR-222-3p
- hsa-miR-23a-3p
- hsa-miR-23b-3p
- hsa-miR-24-3p
- hsa-miR-26b-5p
- hsa-miR-28-5p
- hsa-miR-296-3p
- hsa-miR-30c-5p
- hsa-miR-320a-3p
- hsa-miR-320b
- hsa-miR-324-3p
- hsa-miR-335-5p
- hsa-miR-374b-5p
- hsa-miR-423-3p
- hsa-miR-423-5p
- hsa-miR-484
- hsa-miR-615-3p
- hsa-miR-7-5p
- hsa-miR-744-5p
- hsa-miR-877-5p
- hsa-miR-9-5p
- hsa-miR-92a-3p
- hsa-miR-92b-3p
- hsa-miR-93-5p
- hsa-miR-98-5p
